# regulation of cerebellar granule cell precursor proliferation

Organism: Mus musculus
Source: Gene Ontology annotations
Aspect: biological process
Evidence codes: IMP mutant phenotype

The process that modulates the frequency, rate or extent of granule cell precursor proliferation.

Genes annotated directly (1):
- Skor2 (SKI family transcriptional corepressor 2): acts upstream of or within, IMP (regulates cerebellar granule cell precursor proliferation) PMID:21937600

Further genes annotated to more specific terms (7):
- Cend1 (cell cycle exit and neuronal differentiation 1)
- Egf (epidermal growth factor)
- Fgf2 (fibroblast growth factor 2)
- Gpr37l1 (G protein-coupled receptor 37-like 1)
- Igf1 (insulin-like growth factor 1)
- Shh (sonic hedgehog signaling molecule)
- Slc6a4 (solute carrier family 6 (neurotransmitter transporter, serotonin), member 4)

Identifier: GO:0021936
Parent terms: is a regulation of neural precursor cell proliferation
Regulates: regulates cerebellar granule cell precursor proliferation
Child terms with annotated genes: positive regulation of cerebellar granule cell precursor proliferation (5); negative regulation of cerebellar granule cell precursor proliferation (2)
